Organism: Gallus gallus
Source: miEAA, miRBase Chromosomes precursor

microRNAs (1):
gga-mir-6648-2

microRNA set: KQ759460.1
